Organism: Homo sapiens
Source: miEAA, miRPathDB GO Biological process mature

microRNAs (14):
hsa-miR-100-5p, hsa-miR-1296-5p, hsa-miR-186-5p, hsa-miR-193b-3p, hsa-miR-221-3p, hsa-miR-222-3p, hsa-miR-223-3p, hsa-miR-30a-5p, hsa-miR-324-3p, hsa-miR-34a-5p, hsa-miR-378a-3p, hsa-miR-451a, hsa-miR-6070, hsa-miR-615-3p

microRNA set: telomere maintenance
